MP_INCREASED_MATURE_NK_CELL_NUMBER
Mus musculus, MSigDB 2026.2.Mm, Mammalian Phenotype Ontology

increase in the number of NK cells expressing the maturation marker CD11b

Exact source: MP:0013673

Members (6):
- Zscan10 (zinc finger and SCAN domain containing 10)
- Cluh (clustered mitochondria homolog)
- Pclaf (PCNA clamp associated factor)
- Tmprss6 (transmembrane serine protease 6)
- Arhgef1 (Rho guanine nucleotide exchange factor 1)
- Spink6 (serine peptidase inhibitor, Kazal type 6)
